Disease: Yu-Kury neurodevelopmental syndrome
Species: Rattus norvegicus
Database: Rat Genome Database disease ontology annotations
Description: An autosomal dominant intellectual developmental disorder characterized by developmental delay, speech delay, motor delay, and intellectual disability that has material basis in heterozygous mutation in the PSMC5 gene on chromosome 12q23.
Identifier: DOID:0070695
Parent terms: is a autosomal dominant intellectual developmental disorder
Evidence codes: ISO sequence orthology

Genes annotated directly (1):
- Psmc5 (proteasome 26S subunit, ATPase 5): ISO from OMIM; ISO from ClinVar PMID:25741868
